Organism: Caenorhabditis elegans
Source: WormEnrichr library GO Biological Process 2018
Set type: genes annotated to a Gene Ontology biological process

Genes (13):
cfz-2 dsh-1 dsh-2 egl-20 F14B4.1 lin-17 mig-1 mig-5 mom-5 pop-1 pry-1 rme-2 sfrp-1

Set: canonical Wnt signaling pathway (GO:0060070)
